Organism: Homo sapiens
Source: Enrichr library ProteomicsDB 2020
Set type: proteins with high abundance in a cell line or tissue by mass spectrometry
Resource: https://www.proteomicsdb.org/

Genes (138):
A2M, ACYP1, ADAM10, ADAT1, AFP, AGRN, AHDC1, AHSG, AKR1B10, ALB, AMOT, AREG, ARHGAP39, ATP6AP2, B2M, BARD1, BCAM, BCOR, BOLA2B, CASZ1, CBFA2T2, CDH2, CFL1, CLSTN1, COL6A1,
CRIP1, CSPP1, CST3, CTSV, DBI, DDT, DSG2, DYNC2H1, DYNLL1, DYNLL2, EPC1, ERH, EVI5, FAAP100, FABP1, FAT1, FBLN1, FBLN2, FBXO11, FCER1G, FN1, FSTL1, GCHFR, GLRX, GOLM1,
GPC1, GTF2IRD1, HSPE1, HSPG2, IGFBP4, IGFBP6, IGFBP7, ITGB8, ITIH2, KDM6A, KLK6, KRT1, LAMA3, LAMA5, LAMB3, LARP6, LATS1, LGALS3BP, LMTK2, LOXL2, LSM5, LSM6, LSR, LTF, LYST,
MANSC1, MDK, MIF, MSLN, MTPN, NDEL1, NIN, NME1, NPC2, NUTF2, PCBD1, PCDH1, PCSK9, PHF12, PHF21A, PLXNA2, POLI, PPIA, PRSS23, PRSS3, PSMB5, PTPRK, PVR, REST, RGL2,
RPS26, RPS27L, S100A11, S100A4, SDC4, SENP6, SERPIND1, SERPINE1, SET, SH3BGRL2, SIK2, SNRPD1, SNRPD3, SNRPE, SNRPF, SNX14, SOD1, SREBF2, SRP9, STARD13, SULF2, TBX3, TGFB2, TGFBI, TIMP1,
TIMP2, TMSB4X, TNRC18, TNRC6C, TPCN1, TPT1, TRERF1, TTC21B, TTC28, TXN, USP40, YWHAZ, ZBTB2

Set: Mixed PDB:200045 gcpool scxfrac rep1
